Gene set: Muscular Dystrophy, Duchenne
Species: Homo sapiens
Database: Enrichr library DisGeNET
Set type: genes associated with a disease
Resource: https://www.disgenet.org

Genes (189):
SEPTIN1, AAVS1, ACE, ADAMTS5, ADM, AGT, ANGPT1, APC, AQP1, AQP4, AR, B4GALNT2, BCL2, BEST1, BGN, BIRC2, BMI1, BMP4, CAPN1, CAPN2, CASP3, CASP4, CASQ1, CAV3, CCL2,
CCR2, CD38, CD4, CD46, CDKN1C, CDKN3, CETN1, COMMD3-BMI1, CORO1A, CPP, CTSB, CTSC, CTSS, CXCL11, CYBB, DAG1, DCN, DENR, DHFR, DMD, DNAJB2, DNM2, DTNB, DYNLL1, DYSF,
E2F1, EFEMP2, ELP1, EMD, ENO1, ERG, EZH2, F8, FAM168B, FHL1, FKTN, FN1, FSD1, FSD1L, FST, G6PD, GABPA, GDNF, GJA1, GK, GORASP1, GPC1, GPX3, HAP1, HDAC9,
HIVEP1, HLA-A, HLA-B, HLA-E, HPGDS, HPRT1, HSPG2, HTC2, IFNA1, IFNA13, IL10, IL6, INSR, ITGA4, ITGA5, ITGA6, ITGA7, ITPR1, ITPR3, LAMA2, LEP, LGALS1, LTBP4, MAFD2, MAOA,
MAP3K5, MAS1, MB, MBL2, MIR206, MIR21, MIR31, MIR486-1, MMP1, MMP2, MMP7, MMP9, MSTN, NEB, NF2, NFE2L2, NFKB1, NOG, NOS1, NOS2, NOTCH1, NPC1, NR0B1, NR3C1, OTC,
P2RX4, PAMR1, PARP1, PDGFRA, PITPNA, PLA1A, PLAU, PMP22, POSTN, PPID, PPIF, PRG2, PROM1, RAB40AL, RAB40C, RELA, RMDN1, RMDN2, RMDN3, SDC3, SDF4, SERPINE1, SGCA, SGCD, SGCG,
SHOX, SLMAP, SMN1, SMN2, SNTA1, SNTG1, SPP1, SRY, SSPN, ST14, ST8SIA4, SUN1, SUN2, SYBU, SYNE1, SYT1, TERF1, TERT, TGFA, TGFB1, TGFBR2, TIMP1, TIMP2, TIMP3, TLR4,
TLR7, TM7SF2, TNF, TNNI3, TPPP3, TRBV20OR9-2, TRIM72, TRPV2, TTN, UTRN, VCL, WNK1, WNT7A, XG
